positive regulation of sodium ion transmembrane transporter activity (GO:2000651)
Mus musculus, miEAA, GO Annotations indirect mature

microRNAs (28):
mmu-let-7b-5p mmu-miR-136-5p mmu-miR-15a-5p mmu-miR-17-5p mmu-miR-181a-5p mmu-miR-210-3p mmu-miR-223-3p mmu-miR-24-3p mmu-miR-297a-5p mmu-miR-3065-5p mmu-miR-31-5p mmu-miR-324-3p mmu-miR-335-3p mmu-miR-340-5p mmu-miR-362-5p mmu-miR-425-5p mmu-miR-466d-5p mmu-miR-466f mmu-miR-466h-5p mmu-miR-466i-5p mmu-miR-466j mmu-miR-466k mmu-miR-466l-5p mmu-miR-466m-5p mmu-miR-466n-5p
mmu-miR-669m-5p mmu-miR-758-3p mmu-miR-9-5p
